Organism: Homo sapiens
Source: Alliance of Genome Resources disease annotations
Evidence codes: IAGP association of genotype and phenotype; IEA electronic annotation

Associated genes (1):
- POU4F3 (POU class 4 homeobox 3): implicated via orthology, IEA based on Pou4f3 (Mmu) | implicated, IAGP

Disease: autosomal dominant nonsyndromic deafness 15
An autosomal dominant nonsyndromic deafness that is characterized by postlingual onset with high frequency progressive hearing loss and has material basis in mutation in the POU4F3 gene on chromosome 5q32.
Identifier: DOID:0110546
Synonyms: autosomal dominant deafness 15; autosomal dominant deafness 52; autosomal dominant nonsyndromic deafness 52; AUTOSOMAL DOMINANT NONSYNDROMIC HEARING LOSS 15; DEAFNESS, AUTOSOMAL DOMINANT 42; DFNA15
Parent terms: is a autosomal dominant nonsyndromic deafness
